regulation of translational initiation
Caenorhabditis elegans, Gene Ontology annotations

Any process that modulates the frequency, rate or extent of translational initiation.

Identifier: GO:0006446
Parent terms: is a regulation of translation
Regulates: regulates translational initiation
Child terms with annotated genes: regulation of translational initiation in response to stress (1); negative regulation of translational initiation (6); positive regulation of translational initiation (1); regulation of cytoplasmic translational initiation (3)
Aspect: biological process
Evidence codes: IBA biological aspect of ancestor; IEA electronic annotation; ISS sequence or structural similarity

Genes annotated directly (3):
- eif-3.B (Eukaryotic translation initiation factor 3 subunit B): involved in, ISS
- eif-3.K (Eukaryotic translation initiation factor 3 subunit K): involved in, IEA
- gcn-2 (Eukaryotic translation initiation factor 2-alpha kinase gcn-2): involved in, IEA

Genes annotated directly: involved in, IBA (4):
F44A2.5, Y38E10A.8, pek-1, impt-1

Further genes annotated to more specific terms (5):
- ain-1 (ALG-1 INteracting protein)
- ain-2 (ALG-1)
- daz-1 (DAZ protein 1)
- gyf-1 (GYF domain-containing protein gyf-1)
- zyg-1 (putative serine/threonine-protein kinase zyg-1)
